# regulation of DNA-templated transcription (GO:0006355) (part 2 of 2)

Organism: Homo sapiens
Source: miEAA, GO Annotations indirect mature

microRNAs, continued:
hsa-miR-4735-3p, hsa-miR-4735-5p, hsa-miR-4736, hsa-miR-4737, hsa-miR-4738-3p, hsa-miR-4739, hsa-miR-4740-3p, hsa-miR-4740-5p, hsa-miR-4741, hsa-miR-4742-3p, hsa-miR-4742-5p, hsa-miR-4743-3p, hsa-miR-4744, hsa-miR-4745-3p, hsa-miR-4745-5p, hsa-miR-4746-3p, hsa-miR-4747-5p, hsa-miR-4748, hsa-miR-4749-3p, hsa-miR-4749-5p, hsa-miR-4750-3p, hsa-miR-4750-5p, hsa-miR-4751, hsa-miR-4752, hsa-miR-4753-3p,
hsa-miR-4753-5p, hsa-miR-4755-3p, hsa-miR-4755-5p, hsa-miR-4756-3p, hsa-miR-4756-5p, hsa-miR-4757-5p, hsa-miR-4758-3p, hsa-miR-4758-5p, hsa-miR-4759, hsa-miR-4760-3p, hsa-miR-4760-5p, hsa-miR-4761-3p, hsa-miR-4761-5p, hsa-miR-4762-3p, hsa-miR-4762-5p, hsa-miR-4763-3p, hsa-miR-4763-5p, hsa-miR-4764-3p, hsa-miR-4764-5p, hsa-miR-4765, hsa-miR-4766-3p, hsa-miR-4766-5p, hsa-miR-4767, hsa-miR-4768-3p, hsa-miR-4768-5p,
hsa-miR-4769-3p, hsa-miR-4769-5p, hsa-miR-4770, hsa-miR-4771, hsa-miR-4772-3p, hsa-miR-4772-5p, hsa-miR-4773, hsa-miR-4774-3p, hsa-miR-4774-5p, hsa-miR-4775, hsa-miR-4776-3p, hsa-miR-4776-5p, hsa-miR-4777-3p, hsa-miR-4777-5p, hsa-miR-4778-3p, hsa-miR-4778-5p, hsa-miR-4779, hsa-miR-4780, hsa-miR-4781-3p, hsa-miR-4781-5p, hsa-miR-4782-3p, hsa-miR-4782-5p, hsa-miR-4783-3p, hsa-miR-4784, hsa-miR-4786-3p,
hsa-miR-4786-5p, hsa-miR-4788, hsa-miR-4789-3p, hsa-miR-4789-5p, hsa-miR-4790-3p, hsa-miR-4790-5p, hsa-miR-4791, hsa-miR-4793-3p, hsa-miR-4793-5p, hsa-miR-4794, hsa-miR-4795-3p, hsa-miR-4795-5p, hsa-miR-4796-3p, hsa-miR-4797-3p, hsa-miR-4797-5p, hsa-miR-4798-5p, hsa-miR-4799-3p, hsa-miR-4799-5p, hsa-miR-4800-5p, hsa-miR-4801, hsa-miR-4802-3p, hsa-miR-4802-5p, hsa-miR-4803, hsa-miR-4804-3p, hsa-miR-483-3p,
hsa-miR-483-5p, hsa-miR-484, hsa-miR-485-3p, hsa-miR-485-5p, hsa-miR-486-3p, hsa-miR-486-5p, hsa-miR-487a-3p, hsa-miR-487a-5p, hsa-miR-487b-5p, hsa-miR-488-3p, hsa-miR-488-5p, hsa-miR-489-3p, hsa-miR-490-3p, hsa-miR-490-5p, hsa-miR-491-3p, hsa-miR-491-5p, hsa-miR-492, hsa-miR-493-3p, hsa-miR-493-5p, hsa-miR-494-3p, hsa-miR-495-3p, hsa-miR-495-5p, hsa-miR-496, hsa-miR-497-3p, hsa-miR-497-5p,
hsa-miR-498-5p, hsa-miR-4999-3p, hsa-miR-4999-5p, hsa-miR-499a-3p, hsa-miR-499a-5p, hsa-miR-499b-3p, hsa-miR-499b-5p, hsa-miR-5000-3p, hsa-miR-5000-5p, hsa-miR-5001-3p, hsa-miR-5001-5p, hsa-miR-5002-3p, hsa-miR-5002-5p, hsa-miR-5003-3p, hsa-miR-5003-5p, hsa-miR-5004-3p, hsa-miR-5004-5p, hsa-miR-5006-3p, hsa-miR-5006-5p, hsa-miR-5007-3p, hsa-miR-5007-5p, hsa-miR-5008-3p, hsa-miR-5008-5p, hsa-miR-5009-3p, hsa-miR-500a-3p,
hsa-miR-500a-5p, hsa-miR-500b-3p, hsa-miR-500b-5p, hsa-miR-501-3p, hsa-miR-501-5p, hsa-miR-5010-3p, hsa-miR-5010-5p, hsa-miR-5011-3p, hsa-miR-5011-5p, hsa-miR-502-3p, hsa-miR-502-5p, hsa-miR-503-3p, hsa-miR-503-5p, hsa-miR-504-3p, hsa-miR-504-5p, hsa-miR-5047, hsa-miR-505-3p, hsa-miR-505-5p, hsa-miR-506-3p, hsa-miR-506-5p, hsa-miR-507, hsa-miR-508-3p, hsa-miR-508-5p, hsa-miR-5087, hsa-miR-5088-3p,
hsa-miR-5088-5p, hsa-miR-5089-3p, hsa-miR-5089-5p, hsa-miR-509-3-5p, hsa-miR-509-3p, hsa-miR-509-5p, hsa-miR-5091, hsa-miR-5092, hsa-miR-5093, hsa-miR-5094, hsa-miR-510-3p, hsa-miR-510-5p, hsa-miR-511-3p, hsa-miR-511-5p, hsa-miR-512-3p, hsa-miR-512-5p, hsa-miR-513a-3p, hsa-miR-513a-5p, hsa-miR-513b-3p, hsa-miR-513b-5p, hsa-miR-513c-3p, hsa-miR-513c-5p, hsa-miR-514a-3p, hsa-miR-514a-5p, hsa-miR-514b-3p,
hsa-miR-514b-5p, hsa-miR-515-3p, hsa-miR-515-5p, hsa-miR-516a-5p, hsa-miR-516b-5p, hsa-miR-517-5p, hsa-miR-517a-3p, hsa-miR-517b-3p, hsa-miR-517c-3p, hsa-miR-5186, hsa-miR-5187-3p, hsa-miR-5187-5p, hsa-miR-5189-3p, hsa-miR-5189-5p, hsa-miR-518a-3p, hsa-miR-518a-5p, hsa-miR-518b, hsa-miR-518c-3p, hsa-miR-518c-5p, hsa-miR-518d-3p, hsa-miR-518d-5p, hsa-miR-518e-5p, hsa-miR-518f-3p, hsa-miR-518f-5p, hsa-miR-5190,
hsa-miR-5191, hsa-miR-5192, hsa-miR-5193, hsa-miR-5194, hsa-miR-5195-3p, hsa-miR-5195-5p, hsa-miR-5196-3p, hsa-miR-5196-5p, hsa-miR-5197-3p, hsa-miR-5197-5p, hsa-miR-519a-3p, hsa-miR-519a-5p, hsa-miR-519b-3p, hsa-miR-519b-5p, hsa-miR-519c-3p, hsa-miR-519c-5p, hsa-miR-519d-3p, hsa-miR-519d-5p, hsa-miR-519e-3p, hsa-miR-519e-5p, hsa-miR-520a-3p, hsa-miR-520a-5p, hsa-miR-520b-3p, hsa-miR-520c-3p, hsa-miR-520c-5p,
hsa-miR-520d-3p, hsa-miR-520d-5p, hsa-miR-520e-3p, hsa-miR-520f-3p, hsa-miR-520f-5p, hsa-miR-520g-3p, hsa-miR-520g-5p, hsa-miR-520h, hsa-miR-522-3p, hsa-miR-522-5p, hsa-miR-523-5p, hsa-miR-524-3p, hsa-miR-524-5p, hsa-miR-525-3p, hsa-miR-525-5p, hsa-miR-526a-5p, hsa-miR-526b-3p, hsa-miR-526b-5p, hsa-miR-527, hsa-miR-532-3p, hsa-miR-532-5p, hsa-miR-539-3p, hsa-miR-539-5p, hsa-miR-541-3p, hsa-miR-541-5p,
hsa-miR-542-3p, hsa-miR-542-5p, hsa-miR-543, hsa-miR-544a, hsa-miR-544b, hsa-miR-545-3p, hsa-miR-545-5p, hsa-miR-548a-3p, hsa-miR-548a-5p, hsa-miR-548aa, hsa-miR-548ab, hsa-miR-548ac, hsa-miR-548ad-3p, hsa-miR-548ad-5p, hsa-miR-548ae-3p, hsa-miR-548ae-5p, hsa-miR-548ag, hsa-miR-548ah-3p, hsa-miR-548ah-5p, hsa-miR-548ai, hsa-miR-548aj-3p, hsa-miR-548aj-5p, hsa-miR-548ak, hsa-miR-548al, hsa-miR-548am-3p,
hsa-miR-548am-5p, hsa-miR-548an, hsa-miR-548ao-5p, hsa-miR-548ap-3p, hsa-miR-548ap-5p, hsa-miR-548aq-3p, hsa-miR-548aq-5p, hsa-miR-548ar-3p, hsa-miR-548ar-5p, hsa-miR-548as-3p, hsa-miR-548as-5p, hsa-miR-548at-3p, hsa-miR-548at-5p, hsa-miR-548au-3p, hsa-miR-548au-5p, hsa-miR-548av-3p, hsa-miR-548av-5p, hsa-miR-548aw, hsa-miR-548ax, hsa-miR-548ay-3p, hsa-miR-548ay-5p, hsa-miR-548az-3p, hsa-miR-548az-5p, hsa-miR-548b-3p, hsa-miR-548b-5p,
hsa-miR-548ba, hsa-miR-548bb-3p, hsa-miR-548bb-5p, hsa-miR-548c-3p, hsa-miR-548c-5p, hsa-miR-548d-3p, hsa-miR-548d-5p, hsa-miR-548e-3p, hsa-miR-548e-5p, hsa-miR-548f-3p, hsa-miR-548f-5p, hsa-miR-548g-3p, hsa-miR-548g-5p, hsa-miR-548h-3p, hsa-miR-548h-5p, hsa-miR-548i, hsa-miR-548j-3p, hsa-miR-548j-5p, hsa-miR-548k, hsa-miR-548l, hsa-miR-548m, hsa-miR-548n, hsa-miR-548o-3p, hsa-miR-548o-5p, hsa-miR-548p,
hsa-miR-548q, hsa-miR-548s, hsa-miR-548t-3p, hsa-miR-548t-5p, hsa-miR-548u, hsa-miR-548w, hsa-miR-548x-3p, hsa-miR-548x-5p, hsa-miR-548y, hsa-miR-548z, hsa-miR-549a-3p, hsa-miR-550a-3-5p, hsa-miR-550a-3p, hsa-miR-550a-5p, hsa-miR-550b-2-5p, hsa-miR-550b-3p, hsa-miR-551a, hsa-miR-551b-5p, hsa-miR-552-3p, hsa-miR-552-5p, hsa-miR-553, hsa-miR-554, hsa-miR-555, hsa-miR-556-3p, hsa-miR-556-5p,
hsa-miR-557, hsa-miR-5571-3p, hsa-miR-5571-5p, hsa-miR-5572, hsa-miR-5579-3p, hsa-miR-5579-5p, hsa-miR-558, hsa-miR-5580-3p, hsa-miR-5580-5p, hsa-miR-5581-3p, hsa-miR-5581-5p, hsa-miR-5582-3p, hsa-miR-5582-5p, hsa-miR-5583-3p, hsa-miR-5583-5p, hsa-miR-5584-3p, hsa-miR-5584-5p, hsa-miR-5585-3p, hsa-miR-5585-5p, hsa-miR-5586-3p, hsa-miR-5586-5p, hsa-miR-5587-3p, hsa-miR-5587-5p, hsa-miR-5588-3p, hsa-miR-5588-5p,
hsa-miR-5589-3p, hsa-miR-5589-5p, hsa-miR-559, hsa-miR-5590-3p, hsa-miR-5590-5p, hsa-miR-5591-3p, hsa-miR-5591-5p, hsa-miR-561-3p, hsa-miR-561-5p, hsa-miR-562, hsa-miR-563, hsa-miR-564, hsa-miR-567, hsa-miR-568, hsa-miR-5680, hsa-miR-5681a, hsa-miR-5681b, hsa-miR-5682, hsa-miR-5683, hsa-miR-5684, hsa-miR-5685, hsa-miR-5688, hsa-miR-5689, hsa-miR-569, hsa-miR-5690,
hsa-miR-5691, hsa-miR-5692a, hsa-miR-5692b, hsa-miR-5692c, hsa-miR-5693, hsa-miR-5694, hsa-miR-5695, hsa-miR-5696, hsa-miR-5697, hsa-miR-5698, hsa-miR-5699-3p, hsa-miR-5699-5p, hsa-miR-570-3p, hsa-miR-570-5p, hsa-miR-5700, hsa-miR-5701, hsa-miR-5702, hsa-miR-5703, hsa-miR-5704, hsa-miR-5706, hsa-miR-571, hsa-miR-573, hsa-miR-574-5p, hsa-miR-575, hsa-miR-576-3p,
hsa-miR-576-5p, hsa-miR-577, hsa-miR-578, hsa-miR-5787, hsa-miR-579-3p, hsa-miR-580-3p, hsa-miR-580-5p, hsa-miR-581, hsa-miR-582-3p, hsa-miR-582-5p, hsa-miR-583, hsa-miR-584-3p, hsa-miR-584-5p, hsa-miR-586, hsa-miR-587, hsa-miR-588, hsa-miR-589-3p, hsa-miR-589-5p, hsa-miR-590-3p, hsa-miR-590-5p, hsa-miR-591, hsa-miR-593-3p, hsa-miR-593-5p, hsa-miR-595, hsa-miR-596,
hsa-miR-597-3p, hsa-miR-598-3p, hsa-miR-599, hsa-miR-600, hsa-miR-601, hsa-miR-602, hsa-miR-603, hsa-miR-604, hsa-miR-605-3p, hsa-miR-605-5p, hsa-miR-606, hsa-miR-6068, hsa-miR-6069, hsa-miR-607, hsa-miR-6071, hsa-miR-6073, hsa-miR-6074, hsa-miR-6076, hsa-miR-6077, hsa-miR-6078, hsa-miR-6079, hsa-miR-608, hsa-miR-6080, hsa-miR-6081, hsa-miR-6082,
hsa-miR-6083, hsa-miR-6084, hsa-miR-6085, hsa-miR-6086, hsa-miR-6088, hsa-miR-6089, hsa-miR-609, hsa-miR-6090, hsa-miR-611, hsa-miR-612, hsa-miR-6124, hsa-miR-6125, hsa-miR-6126, hsa-miR-6127, hsa-miR-6128, hsa-miR-6129, hsa-miR-6130, hsa-miR-6131, hsa-miR-6132, hsa-miR-6133, hsa-miR-6134, hsa-miR-615-3p, hsa-miR-615-5p, hsa-miR-616-3p, hsa-miR-616-5p,
hsa-miR-6165, hsa-miR-618, hsa-miR-619-3p, hsa-miR-619-5p, hsa-miR-620, hsa-miR-621, hsa-miR-622, hsa-miR-623, hsa-miR-624-3p, hsa-miR-625-3p, hsa-miR-625-5p, hsa-miR-627-3p, hsa-miR-627-5p, hsa-miR-628-3p, hsa-miR-629-3p, hsa-miR-629-5p, hsa-miR-630, hsa-miR-633, hsa-miR-636, hsa-miR-637, hsa-miR-638, hsa-miR-639, hsa-miR-640, hsa-miR-641, hsa-miR-642a-3p,
hsa-miR-642a-5p, hsa-miR-642b-3p, hsa-miR-642b-5p, hsa-miR-643, hsa-miR-644a, hsa-miR-645, hsa-miR-646, hsa-miR-647, hsa-miR-648, hsa-miR-649, hsa-miR-6499-3p, hsa-miR-6499-5p, hsa-miR-650, hsa-miR-6500-3p, hsa-miR-6501-3p, hsa-miR-6501-5p, hsa-miR-6502-3p, hsa-miR-6503-5p, hsa-miR-6504-3p, hsa-miR-6504-5p, hsa-miR-6505-3p, hsa-miR-6505-5p, hsa-miR-6506-5p, hsa-miR-6507-3p, hsa-miR-6507-5p,
hsa-miR-6508-3p, hsa-miR-6508-5p, hsa-miR-6509-3p, hsa-miR-6509-5p, hsa-miR-651-3p, hsa-miR-651-5p, hsa-miR-6510-3p, hsa-miR-6510-5p, hsa-miR-6511a-3p, hsa-miR-6511a-5p, hsa-miR-6511b-3p, hsa-miR-6511b-5p, hsa-miR-6512-3p, hsa-miR-6512-5p, hsa-miR-6513-3p, hsa-miR-6513-5p, hsa-miR-6514-3p, hsa-miR-6514-5p, hsa-miR-6515-3p, hsa-miR-6515-5p, hsa-miR-6516-3p, hsa-miR-6516-5p, hsa-miR-652-3p, hsa-miR-652-5p, hsa-miR-653-3p,
hsa-miR-653-5p, hsa-miR-654-3p, hsa-miR-654-5p, hsa-miR-655-3p, hsa-miR-655-5p, hsa-miR-656-3p, hsa-miR-656-5p, hsa-miR-657, hsa-miR-658, hsa-miR-659-3p, hsa-miR-660-3p, hsa-miR-661, hsa-miR-663a, hsa-miR-663b, hsa-miR-664a-3p, hsa-miR-664a-5p, hsa-miR-664b-3p, hsa-miR-664b-5p, hsa-miR-665, hsa-miR-670-3p, hsa-miR-670-5p, hsa-miR-671-3p, hsa-miR-671-5p, hsa-miR-6715a-3p, hsa-miR-6715b-3p,
hsa-miR-6715b-5p, hsa-miR-6716-3p, hsa-miR-6716-5p, hsa-miR-6718-5p, hsa-miR-6719-3p, hsa-miR-6720-3p, hsa-miR-6720-5p, hsa-miR-6721-5p, hsa-miR-6722-3p, hsa-miR-6722-5p, hsa-miR-6724-5p, hsa-miR-6726-3p, hsa-miR-6726-5p, hsa-miR-6727-3p, hsa-miR-6727-5p, hsa-miR-6728-3p, hsa-miR-6728-5p, hsa-miR-6729-3p, hsa-miR-6729-5p, hsa-miR-6730-3p, hsa-miR-6730-5p, hsa-miR-6731-3p, hsa-miR-6731-5p, hsa-miR-6732-3p, hsa-miR-6732-5p,
hsa-miR-6733-3p, hsa-miR-6733-5p, hsa-miR-6734-3p, hsa-miR-6734-5p, hsa-miR-6735-3p, hsa-miR-6735-5p, hsa-miR-6736-3p, hsa-miR-6736-5p, hsa-miR-6737-3p, hsa-miR-6737-5p, hsa-miR-6738-3p, hsa-miR-6738-5p, hsa-miR-6739-3p, hsa-miR-6739-5p, hsa-miR-6740-3p, hsa-miR-6740-5p, hsa-miR-6741-3p, hsa-miR-6741-5p, hsa-miR-6742-3p, hsa-miR-6742-5p, hsa-miR-6743-3p, hsa-miR-6743-5p, hsa-miR-6744-3p, hsa-miR-6744-5p, hsa-miR-6745,
hsa-miR-6746-5p, hsa-miR-6747-3p, hsa-miR-6747-5p, hsa-miR-6748-3p, hsa-miR-6748-5p, hsa-miR-6749-3p, hsa-miR-675-3p, hsa-miR-675-5p, hsa-miR-6750-3p, hsa-miR-6750-5p, hsa-miR-6751-3p, hsa-miR-6751-5p, hsa-miR-6752-3p, hsa-miR-6752-5p, hsa-miR-6753-3p, hsa-miR-6753-5p, hsa-miR-6754-3p, hsa-miR-6754-5p, hsa-miR-6755-5p, hsa-miR-6756-3p, hsa-miR-6756-5p, hsa-miR-6757-3p, hsa-miR-6757-5p, hsa-miR-6758-3p, hsa-miR-6758-5p,
hsa-miR-6759-3p, hsa-miR-6759-5p, hsa-miR-676-5p, hsa-miR-6760-3p, hsa-miR-6760-5p, hsa-miR-6761-3p, hsa-miR-6761-5p, hsa-miR-6762-3p, hsa-miR-6763-3p, hsa-miR-6763-5p, hsa-miR-6764-3p, hsa-miR-6764-5p, hsa-miR-6765-3p, hsa-miR-6765-5p, hsa-miR-6766-3p, hsa-miR-6766-5p, hsa-miR-6767-3p, hsa-miR-6768-3p, hsa-miR-6768-5p, hsa-miR-6769a-3p, hsa-miR-6769a-5p, hsa-miR-6769b-3p, hsa-miR-6769b-5p, hsa-miR-6770-3p, hsa-miR-6770-5p,
hsa-miR-6771-3p, hsa-miR-6771-5p, hsa-miR-6772-3p, hsa-miR-6772-5p, hsa-miR-6773-3p, hsa-miR-6773-5p, hsa-miR-6774-5p, hsa-miR-6775-3p, hsa-miR-6776-3p, hsa-miR-6776-5p, hsa-miR-6777-3p, hsa-miR-6777-5p, hsa-miR-6778-3p, hsa-miR-6778-5p, hsa-miR-6779-3p, hsa-miR-6779-5p, hsa-miR-6780a-3p, hsa-miR-6780a-5p, hsa-miR-6780b-3p, hsa-miR-6780b-5p, hsa-miR-6781-5p, hsa-miR-6782-3p, hsa-miR-6782-5p, hsa-miR-6783-3p, hsa-miR-6783-5p,
hsa-miR-6784-3p, hsa-miR-6784-5p, hsa-miR-6785-5p, hsa-miR-6786-3p, hsa-miR-6786-5p, hsa-miR-6787-3p, hsa-miR-6787-5p, hsa-miR-6788-3p, hsa-miR-6788-5p, hsa-miR-6789-3p, hsa-miR-6789-5p, hsa-miR-6790-3p, hsa-miR-6790-5p, hsa-miR-6791-3p, hsa-miR-6791-5p, hsa-miR-6792-3p, hsa-miR-6792-5p, hsa-miR-6793-3p, hsa-miR-6793-5p, hsa-miR-6794-3p, hsa-miR-6794-5p, hsa-miR-6795-3p, hsa-miR-6795-5p, hsa-miR-6796-3p, hsa-miR-6796-5p,
hsa-miR-6797-3p, hsa-miR-6797-5p, hsa-miR-6798-5p, hsa-miR-6799-3p, hsa-miR-6799-5p, hsa-miR-6800-3p, hsa-miR-6800-5p, hsa-miR-6801-3p, hsa-miR-6801-5p, hsa-miR-6802-3p, hsa-miR-6802-5p, hsa-miR-6803-5p, hsa-miR-6804-3p, hsa-miR-6804-5p, hsa-miR-6805-3p, hsa-miR-6805-5p, hsa-miR-6806-3p, hsa-miR-6806-5p, hsa-miR-6807-3p, hsa-miR-6807-5p, hsa-miR-6808-3p, hsa-miR-6808-5p, hsa-miR-6809-3p, hsa-miR-6809-5p, hsa-miR-6810-3p,
hsa-miR-6810-5p, hsa-miR-6811-3p, hsa-miR-6811-5p, hsa-miR-6812-3p, hsa-miR-6812-5p, hsa-miR-6813-3p, hsa-miR-6813-5p, hsa-miR-6814-5p, hsa-miR-6815-3p, hsa-miR-6815-5p, hsa-miR-6816-5p, hsa-miR-6817-3p, hsa-miR-6817-5p, hsa-miR-6818-3p, hsa-miR-6818-5p, hsa-miR-6819-3p, hsa-miR-6819-5p, hsa-miR-6820-3p, hsa-miR-6820-5p, hsa-miR-6821-3p, hsa-miR-6821-5p, hsa-miR-6822-3p, hsa-miR-6822-5p, hsa-miR-6823-3p, hsa-miR-6823-5p,
hsa-miR-6824-3p, hsa-miR-6824-5p, hsa-miR-6825-3p, hsa-miR-6825-5p, hsa-miR-6826-3p, hsa-miR-6826-5p, hsa-miR-6827-3p, hsa-miR-6827-5p, hsa-miR-6828-3p, hsa-miR-6828-5p, hsa-miR-6829-3p, hsa-miR-6829-5p, hsa-miR-6830-3p, hsa-miR-6830-5p, hsa-miR-6831-3p, hsa-miR-6831-5p, hsa-miR-6832-3p, hsa-miR-6832-5p, hsa-miR-6833-3p, hsa-miR-6833-5p, hsa-miR-6834-5p, hsa-miR-6835-3p, hsa-miR-6835-5p, hsa-miR-6836-3p, hsa-miR-6836-5p,
hsa-miR-6837-3p, hsa-miR-6837-5p, hsa-miR-6838-3p, hsa-miR-6838-5p, hsa-miR-6839-3p, hsa-miR-6839-5p, hsa-miR-6840-3p, hsa-miR-6841-3p, hsa-miR-6841-5p, hsa-miR-6842-3p, hsa-miR-6842-5p, hsa-miR-6843-3p, hsa-miR-6844, hsa-miR-6845-3p, hsa-miR-6846-3p, hsa-miR-6846-5p, hsa-miR-6847-3p, hsa-miR-6847-5p, hsa-miR-6848-3p, hsa-miR-6848-5p, hsa-miR-6849-3p, hsa-miR-6850-3p, hsa-miR-6851-5p, hsa-miR-6852-3p, hsa-miR-6852-5p,
hsa-miR-6853-3p, hsa-miR-6853-5p, hsa-miR-6854-5p, hsa-miR-6855-3p, hsa-miR-6855-5p, hsa-miR-6856-3p, hsa-miR-6856-5p, hsa-miR-6857-3p, hsa-miR-6857-5p, hsa-miR-6858-3p, hsa-miR-6858-5p, hsa-miR-6859-3p, hsa-miR-6859-5p, hsa-miR-6860, hsa-miR-6861-3p, hsa-miR-6861-5p, hsa-miR-6862-3p, hsa-miR-6862-5p, hsa-miR-6864-3p, hsa-miR-6864-5p, hsa-miR-6865-3p, hsa-miR-6865-5p, hsa-miR-6866-3p, hsa-miR-6866-5p, hsa-miR-6867-3p,
hsa-miR-6867-5p, hsa-miR-6868-3p, hsa-miR-6869-5p, hsa-miR-6870-3p, hsa-miR-6870-5p, hsa-miR-6871-3p, hsa-miR-6871-5p, hsa-miR-6872-3p, hsa-miR-6873-3p, hsa-miR-6873-5p, hsa-miR-6874-3p, hsa-miR-6875-3p, hsa-miR-6875-5p, hsa-miR-6876-5p, hsa-miR-6877-3p, hsa-miR-6877-5p, hsa-miR-6878-3p, hsa-miR-6878-5p, hsa-miR-6879-3p, hsa-miR-6879-5p, hsa-miR-6880-3p, hsa-miR-6880-5p, hsa-miR-6881-3p, hsa-miR-6881-5p, hsa-miR-6882-3p,
hsa-miR-6882-5p, hsa-miR-6883-3p, hsa-miR-6883-5p, hsa-miR-6884-3p, hsa-miR-6884-5p, hsa-miR-6885-3p, hsa-miR-6885-5p, hsa-miR-6886-3p, hsa-miR-6886-5p, hsa-miR-6887-3p, hsa-miR-6887-5p, hsa-miR-6888-3p, hsa-miR-6888-5p, hsa-miR-6889-3p, hsa-miR-6889-5p, hsa-miR-6890-3p, hsa-miR-6890-5p, hsa-miR-6891-5p, hsa-miR-6892-3p, hsa-miR-6892-5p, hsa-miR-6893-3p, hsa-miR-6893-5p, hsa-miR-6894-3p, hsa-miR-6894-5p, hsa-miR-6895-3p,
hsa-miR-6895-5p, hsa-miR-7-1-3p, hsa-miR-7-2-3p, hsa-miR-7-5p, hsa-miR-708-5p, hsa-miR-7106-3p, hsa-miR-7106-5p, hsa-miR-7107-3p, hsa-miR-7107-5p, hsa-miR-7108-3p, hsa-miR-7108-5p, hsa-miR-7109-3p, hsa-miR-7109-5p, hsa-miR-711, hsa-miR-7110-3p, hsa-miR-7110-5p, hsa-miR-7111-3p, hsa-miR-7111-5p, hsa-miR-7112-3p, hsa-miR-7112-5p, hsa-miR-7113-3p, hsa-miR-7113-5p, hsa-miR-7114-5p, hsa-miR-7150, hsa-miR-7151-3p,
hsa-miR-7151-5p, hsa-miR-7152-3p, hsa-miR-7152-5p, hsa-miR-7153-3p, hsa-miR-7154-3p, hsa-miR-7154-5p, hsa-miR-7155-3p, hsa-miR-7155-5p, hsa-miR-7156-3p, hsa-miR-7156-5p, hsa-miR-7157-3p, hsa-miR-7157-5p, hsa-miR-7158-3p, hsa-miR-7158-5p, hsa-miR-7159-3p, hsa-miR-7159-5p, hsa-miR-7160-3p, hsa-miR-7160-5p, hsa-miR-7161-3p, hsa-miR-7161-5p, hsa-miR-7162-3p, hsa-miR-718, hsa-miR-744-3p, hsa-miR-744-5p, hsa-miR-7515,
hsa-miR-758-3p, hsa-miR-758-5p, hsa-miR-759, hsa-miR-760, hsa-miR-761, hsa-miR-762, hsa-miR-764, hsa-miR-765, hsa-miR-766-3p, hsa-miR-766-5p, hsa-miR-767-3p, hsa-miR-767-5p, hsa-miR-769-3p, hsa-miR-769-5p, hsa-miR-770-5p, hsa-miR-7702, hsa-miR-7703, hsa-miR-7704, hsa-miR-7705, hsa-miR-7843-3p, hsa-miR-7843-5p, hsa-miR-7844-5p, hsa-miR-7845-5p, hsa-miR-7846-3p, hsa-miR-7847-3p,
hsa-miR-7848-3p, hsa-miR-7849-3p, hsa-miR-7850-5p, hsa-miR-7851-3p, hsa-miR-7852-3p, hsa-miR-7853-5p, hsa-miR-7854-3p, hsa-miR-7855-5p, hsa-miR-7856-5p, hsa-miR-7973, hsa-miR-7974, hsa-miR-7975, hsa-miR-7976, hsa-miR-7977, hsa-miR-7978, hsa-miR-802, hsa-miR-8052, hsa-miR-8054, hsa-miR-8055, hsa-miR-8057, hsa-miR-8059, hsa-miR-8060, hsa-miR-8061, hsa-miR-8062, hsa-miR-8063,
hsa-miR-8064, hsa-miR-8065, hsa-miR-8067, hsa-miR-8068, hsa-miR-8069, hsa-miR-8070, hsa-miR-8071, hsa-miR-8073, hsa-miR-8074, hsa-miR-8075, hsa-miR-8076, hsa-miR-8077, hsa-miR-8079, hsa-miR-8080, hsa-miR-8081, hsa-miR-8082, hsa-miR-8083, hsa-miR-8084, hsa-miR-8085, hsa-miR-8086, hsa-miR-8087, hsa-miR-8089, hsa-miR-8485, hsa-miR-873-3p, hsa-miR-873-5p,
hsa-miR-874-3p, hsa-miR-874-5p, hsa-miR-875-3p, hsa-miR-876-3p, hsa-miR-876-5p, hsa-miR-877-3p, hsa-miR-877-5p, hsa-miR-885-3p, hsa-miR-885-5p, hsa-miR-887-5p, hsa-miR-888-3p, hsa-miR-888-5p, hsa-miR-889-3p, hsa-miR-890, hsa-miR-891a-3p, hsa-miR-891b, hsa-miR-892a, hsa-miR-892b, hsa-miR-892c-3p, hsa-miR-892c-5p, hsa-miR-9-3p, hsa-miR-9-5p, hsa-miR-920, hsa-miR-921, hsa-miR-922,
hsa-miR-924, hsa-miR-92a-1-5p, hsa-miR-92a-2-5p, hsa-miR-92a-3p, hsa-miR-92b-3p, hsa-miR-92b-5p, hsa-miR-93-3p, hsa-miR-93-5p, hsa-miR-933, hsa-miR-935, hsa-miR-936, hsa-miR-937-5p, hsa-miR-939-3p, hsa-miR-939-5p, hsa-miR-940, hsa-miR-941, hsa-miR-942-3p, hsa-miR-942-5p, hsa-miR-943, hsa-miR-944, hsa-miR-95-3p, hsa-miR-95-5p, hsa-miR-9500, hsa-miR-96-3p, hsa-miR-96-5p,
hsa-miR-98-3p, hsa-miR-98-5p, hsa-miR-99a-5p, hsa-miR-99b-5p
